Systemic–venous endothelial cell, Vein
Homo sapiens, CellMarker 2.0

Papers: Integrated Single-Cell Atlas of Endothelial Cells of the Human Lung. Circulation 2021 (PMID 34030460)
Tissue: Vein
Condition: normal

Marker genes (1):
- COL15A1 (collagen type XV alpha 1 chain): experiment (PMID 34030460)
